Term: congenital hypoplastic anemia
Species: Homo sapiens
Database: DISEASES (Jensen lab), knowledge channel; confidence from 1 to 5
Description: An aplastic anemia that is characterized by insufficient production of red blood cells, usually seen in the first year of life.
Identifier: DOID:1342
Synonyms: congenital aplastic anaemia; congenital aplastic anemia; congenital hypoplastic anaemia; congenital hypoplastic anemias
Parent terms: is a physical disorder; is a aplastic anemia
Child terms with annotated genes: pure red-cell aplasia (25); Fanconi anemia (23)

Genes annotated directly: confidence 5, MedlinePlus | confidence 4, UniProtKB-KW (37):
BRCA1, BRCA2, BRIP1, ERCC4, FANCA, FANCB, FANCC, FANCD2, FANCE, FANCF, FANCG, FANCI, FANCL, MAD2L2, PALB2, RAD51, RAD51C, RFWD3, RPL11, RPL15, RPL26, RPL27, RPL35A, RPL5, RPS10,
RPS17, RPS19, RPS24, RPS26, RPS27, RPS28, RPS29, RPS7, SLX4, TSR2, UBE2T, XRCC2

Genes annotated directly: confidence 4, UniProtKB-KW (4):
RPL18, RPS15A, HEATR3, RPL35

Genes annotated directly: confidence 5, MedlinePlus (7):
- FAAP100 (FA core complex associated protein 100)
- FANCM (FA complementation group M)
- GATA1 (GATA binding protein 1)
- RPL31 (ribosomal protein L31)
- RPL36 (ribosomal protein L36)
- RPS15 (ribosomal protein S15)
- RPS27A (ribosomal protein S27a)
